Organism: Drosophila melanogaster
Source: FlyEnrichr library GO Biological Process GeneRIF
Set type: genes linked to the term through PubMed papers that mention both

Genes (19):
192347 Cog7 Egfr Gos28 grk lqfR ninaE Pgant4 Rab1 Rab11 Rab2 Rab3 sau Snap29 Syx1A Tango1 Tg Vps35 Ykt6

Set: Golgi vesicle transport (GO:0048193)
